Gene list: TG(20:3(5Z,8Z,11Z)/20:1(11Z)/20:4(8Z,11Z,14Z,17Z))
Species: Homo sapiens
Database: Harmonizome dataset HMDB Metabolites of Enzymes
Link: http://www.hmdb.ca/metabolites/HMDB51080
Set type: metabolite
Association: protein-metabolite associations by manual literature curation
Measurement: association by literature curation

Genes (34):
APOE, CPT2, LIPC, MOGAT1, PNLIPRP2, PLB1, MOGAT2, APOB, APOA4, MTTP, DGAT1, APOA5, PNPLA3, PNPLA4, DGAT2, CETP, MOGAT3, CES1, APOA1, PNLIPRP1, CPT1A, LIPA, PNLIP, APOC3, CEL,
SLC27A1, MGLL, LIPE, LPL, P4HB, LIPG, CPT1B, CD36, LIPF
